Factor: HDAC1 (Histone deacetylase 1)
Species: Drosophila melanogaster
Database: GTRD 18.06
Method: at least one ChIP-seq meta-cluster of the factor in the promoter, -1000 to +100 bp from the transcription start site

Bound genes (1531):
CG13692, CG32104, CG30496, CG9775, RpL26, asRNA:CR45828, mir-4977, Taz, Polr2I, Alg3, CG8420, CG34293, CG13151, sw, CG5805, GAPsec, Mlf, Pex6, Mcr, tra, CG42637, l(2)05714, CG15014, asRNA:CR44866, CG15646,
Tsp42Ed, snoRNA:Psi18S-525b, Nup188, CG12091, snoRNA:Me28S-A1322, CG4537, CG33096, Iswi, XNP, snoRNA:Me28S-U1848, CG7148, Prx6b, CG12010, snoRNA:Or-CD8, cid, Su(z)12, Galphao, Nop60B, CG17612, CG13185, swm, ssp3, CG31126, tacc, Ets96B,
CG5359, ckn, Pstk, Ythdc1, Pde11, cuff, Rpn13, CG8768, aurB, btsz, CG10147, Aasdh, CG7728, CG17207, schlank, PGRP-LE, CG11970, SMSr, CG14671, cnn, endos, mthl2, CG3281, Torsin, Gbs-70E,
CG4854, CG1271, Nxf3, Ae2, Bug22, CG7849, VhaSFD, eco, CG7506, Vps2, eIF2alpha, MAGE, pnr, MFS18, CG4951, CG4611, Brd8, snoRNA:U49:66Da, modSP, KrT95D, Phae1, Irc, Fam92, lncRNA:CR46257, CG8046,
kud, spn-D, east, CG15027, Lamtor5, MED15, pre-mod(mdg4)-Z, Bro, CG46312, Tango11, lncRNA:CR45123, lncRNA:CR44392, Ppt2, mRpS23, Syb, asRNA:CR45141, CG10209, dac, Tsp42Ee, Rich, sima, Gug, Hmgcr, Dlish, Vps13,
Mfe2, CG9992, Polr3D, vg, Zasp66, CG9961, lncRNA:CR44762, pns, Fdh, Nemp, CG11307, CG17652, car, Taf12, Bulli, Pfrx, zormin, Sik3, Tango5, Ziz, Mvd, CG32313, CG4502, pre-mod(mdg4)-Y, Tap42,
SNF4Agamma, Art4, Scgalpha, RanGAP, Nup37, Tgi, Mvk, nac, CG9581, RfC38, oaf, snoRNA:gcl-a, svr, mad2, tRNA:Leu-CAA-2-1, Septin2, Patsas, CG16935, 128up, scra, Prx6a, mib1, CG32425, GstZ1, Grip75,
lncRNA:CR44556, Drak, snoRNA:U49:66Db, CG12107, Tsc1, dre4, CRAT, Cox11, Den1, cana, CG17568, CG13850, tna, mir-9374, Cbp80, DCTN1-p150, CG11885, CG34200, CG10376, CG31710, mir-9370, Toll-7, Cbs, CG32814, su(f),
CG1273, Mmp2, CG7275, RpL27, Son, Gp210, EloA, Spase25, Nacalpha, CG14043, CG10383, SmB, CG14100, baz, CG32301, Eglp1, UQCR-C2, ppk29, CG17646, Cmtr1, Fbxo42, TrpRS, snoRNA:SC35-b, MYPT-75D, FBgn0053199,
Tbc1d22, squ, Hpf1, RpL7A, CG12402, Dronc, Upf2, pre-lola-G, CG15514, Cp110, CG13531, grh, Spc25, r-l, CG4036, CG4975, pnt, Gorab, Uvrag, mir-2283, SMC1, Nct, CadN, bark, tRNA:Ser-GCT-1-1,
B52, ssp2, Zip99C, CG5877, Elp3, alc, SamDC, CG33679, Ppcdc, GAPcenA, Srlp, CG31344, Magi, Snap24, CG6983, CG14965, apolpp, tamo, MED23, MFS10, CG2224, RpS3, CG11837, CG18081, Skp2,
CAHbeta, snoRNA:Psi28S-2562, pum, CG12096, Atg4b, nito, Rpn5, p38a, CG2004, lncRNA:CR44299, Vrp1, Trm1, CG5214, CG31908, Glg1, Su(var)3-3, CG15141, Cdc27, POLDIP2, eIF4EHP, CG11504, CG43658, FucTA, rols, CG16890,
sktl, Gnpnat, RfC3, CG42553, CG1407, mTTF, snoRNA:Me28S-A3407a, Dph1, MED11, CG32112, Rhp, CG3165, CG43102, CG10737, nSMase, asRNA:CR42547, Pglym78, Grip84, Pxt, CG7120, NC2alpha, Ddx1, Dbct, cmet, CG2691,
CG8617, Brca2, Miga, CG7544, TM9SF3, WRNexo, emb, Gabat, CG13895, CG9752, FBgn0038421, Dph3, Mnt, mge, CG33303, LanA, lncRNA:CR44713, twe, lncRNA:CR43130, wol, CG33523, CG1907, CG30076, Trim9, sordd1,
Nipsnap, Ubc10, CG4570, CG34149, Uhg1, Cdk5alpha, CG8833, Tim9b, Sbds, CG12746, pasi2, achi, GlyRS, Rfx, dlp, Hip1, HEATR2, CG13954, CG33228, CG13671, Synj, CG8611, Swip-1, smg, Als2,
Jupiter, Apc, CG1662, ida, Lapsyn, Liprin-alpha, HPS4, Ak6, MFS16, RpL23, asRNA:CR45868, Mettl14, CG10055, mew, Nedd4, FBgn0265434, Pi3K21B, snoRNA:Me18S-C1968, flr, CG31922, CG10338, tRNA:Ile-AAT-1-3, CG7656, cher, Appl,
BBS1, Bap60, Hat1, rswl, CG9331, GstS1, dap, zld, Srp9, CG11920, CG14710, Svil, CG33941, Ostgamma, Prp3, CG17597, Rab4, toy, Btnd, Btk, mGluR, osi, Pcyt1, wnd, CG1571,
CG1888, Pgm1, CG9084, Cortactin, Psi, enok, eIF3k, cact, PTP-ER, CG12708, CG9485, Tmem214, ND-13A, Dic1, Tmx3, dgo, CG17187, Hibch, Art3, sbb, Gtpx, cactin, Nulp1, CHOp24, CG4953,
Sec23, Tsen15, Ugt316A1, Usp14, Gmer, X11L, CG12730, Rtnl2, Smyd4-1, Cog4, Tailor, ro, CG14883, mRpL16, Wee1, tko, l(2)dtl, mRpL52, msi, FBgn0033356, koi, PEK, mRpS7, cl, PH4alphaEFB,
Rbcn-3A, CG18528, cbc, Bet1, Sap130, Hs2st, LBR, AhcyL2, Ppa, sqh, arr, Nrx-1, CG33111, mRpL2, mRF1, CG5098, CG43191, FBgn0035416, mspo, CenG1A, Lsm11, pths, Nup214, CG11882, CG6701,
beta4GalNAcTB, CG11076, msl-3, Gmd, myo, l(2)03659, Sf3a1, beta-PheRS, CG42497, nst, pre-mod(mdg4)-E, mRpL42, PIG-K, pAbp, Nadk2, Hap40, ci, Hsp83, unc-104, HSPC300, FBgn0035987, MRP, skl, CG16717, CG30120,
CG4991, mRpS17, CG4554, Tbce, Dysb, Mocs2A, CG42699, Eaf, KdelR, CG3163, Rab26, CG4596, lncRNA:CR44717, CG3511, dpr19, FBgn0261014, ubl, norpA, mEFG1, GatB, Or88a, gol, asRNA:CR45928, Vlet, drongo,
CG17294, CG10222, P5cr-2, CG14183, CG10949, Spn, CG11975, Slu7, CG42239, Ptp52F, Orc5, ND-75, betaGlu, Efr, FBgn0264816, CG10332, bru2, CG6650, sdt, TrpRS-m, wls, Septin5, CG5515, ath, lectin-33A,
wac, mth, snoRNA:Me28S-C2645c, eIF2Bgamma, CCT7, CG11562, Spt-I, CG15908, vlc, pcs, Shrm, timeout, TTLL4A, Nph, CG42663, CG17271, Efa6, CR44383, tRNA:Ser-GCT-2-4, CG16868, mdy, Strip, asRNA:CR43957, snoRNA:229, Cul3,
Pits, shams, CG32061, Use1, bbg, ebd2, Echs1, H15, pre-mod(mdg4)-W, eIF5, CG3732, CG1371, smo, Pgant3, mir-2501, tRNA:Arg-ACG-1-9, Msp300, CSN3, Bet5, Dim1, CG11586, Rok, Orc4, ArgRS, sip3,
eyg, CG33169, CG6479, snoRNA:Me28S-A1666a, CG30484, slx1, Sgt, CG9399, Sps2, Srp72, Zfrp8, pre-mod(mdg4)-AB, ERp44, CG15375, asRNA:CR43933, FBgn0034496, chn, CG3085, CG11414, SCOT, CG6700, Arglu1, Rabex-5, Cp190, Prp39,
Tsr1, mRpL47, tRNA:iMet-CAT-1-4, Lis-1, CG33017, wake, CycE, Prosbeta5, l(2)05287, Sam-S, GramD1B, Trx2, eEF1alpha1, lncRNA:CR44985, CG16985, eRF3, fln, CG6454, AnxB9, CG14322, senju, L2HGDH, SCCRO, CG42304, CG42488,
eIF4G2, tRNA:Ala-AGC-2-8, faf, CG9515, CG13344, cN-IIIB, kibra, CG3902, tRNA:Ser-GCT-2-5, CG8950, CG11068, Tdg, CG5087, CG6805, RhoGAPp190, lncRNA:CR43280, Hsp68, smid, step, pre-mod(mdg4)-X, cert, grim, CG15771, tRNA:Arg-ACG-1-8, CG14253,
tkv, Prp19, vir, Akt, CG11638, CG3632, CG3907, DIP2, CG12321, CG11149, FBgn0037010, CG12991, Dab, snoRNA:291, Lpin, bdg, neb, asRNA:CR44793, CG11825, RpS20, CG33095, mrj, Not1, Mvl, CG2246,
ThrRS, foxo, Ctu2, CG31955, boca, ham, ATPsynO, Ilk, CG14502, CG4751, CG1785, brm, CG5757, l(1)G0289, dlg1, Sec16, CG9257, Kap3, CG8004, RpL9, lncRNA:CR45354, CR45315, wda, CG12849, pug,
ova, pasha, Vhl, mRpL34, Vps24, CG9132, Brd7-9, cib, CG1103, CG11563, CG11807, ZC3H3, CG4293, sloth2, ctp, Syx17, CG4239, Wdr81, CG5946, RanBPM, CG43062, CG10674, Dhc36C, TH1, U2af50,
CG31100, lncRNA:CR45221, snoRNA:Psi28S-3308, CG31524, lqfR, CG8379, tRNA:Ser-TGA-2-1, loco, fry, wek, CG1824, Naprt, CG8788, CG5746, CG12863, whd, CG34408, Pex16, CG34199, Pih1D1, mRpL22, Alg1, lncRNA:CR45433, Mi-2, mRpS10,
Trs23, asRNA:CR44367, sd, Kr-h2, Atg1, mir-4962, CG46319, Blos3, Pdk1, p38b, CG5377, snoRNA:SC35-a, mRpL28, spz6, mri, pre-mod(mdg4)-U, PLCXD, Sfxn2, CG42232, CG14647, CG13192, asRNA:CR42871, CG7791, Lmpt, lncRNA:CR44056,
MED7, Hsp22, ph-p, CD98hc, CG13689, CG9410, FIG4, EndoG, mRpL35, Rad60, Nelf-E, Ugt36A1, EMC7, snama, CG44286, CG30161, Sox102F, ssp6, CG1354, Pgls, hpRNA:CR18854, CG13390, sloth1, Bmcp, Caf1-105,
Grip71, lncRNA:CR44339, CG10804, EDTP, CG8765, CG6195, CG16787, MESR3, PCNA2, Kap-alpha3, lbe, U2af38, CG34242, Drice, CG7166, osp, Sema5c, rdgBbeta, snoRNA:Me28S-C2645b, Tmep, Jra, if, Sgf11, Adck5, Mipp1,
CG42371, MED10, Ran, SCaMC, Urod, Dnz1, CG2201, pita, RpS8, lncRNA:CR45643, CG2258, Rab3-GAP, Gbeta76C, SmD1, Pus1, Dad1, ste24a, Surf6, CG42382, CG3625, Prps, gkt, CG17162, dup, CG34376,
Aef1, Adk2, Letm1, Syngr, Zaf1, CG18094, Klp31E, cm, CG42238, CSN5, Nap1, CG6066, ND-15, Sec31, Pask, CG6707, Polr2B, capu, lncRNA:CR44667, Ahcy, MRG15, CG4424, GluProRS, E(var)3-9, dtn,
CG17544, wfs1, tRNA:Ile-AAT-1-4, RpL14, snoRNA:Psi18S-525a, Non2, eIF3l, trr, Spn55B, snoRNA:Me18S-G1952, CG9406, CG14767, CG13148, exd, CG4619, FBgn0026370, SH3PX1, CG8837, eIF6, Corp, lncRNA:CR45324, Diedel, COX8, lz, DCP1,
CG11456, Mkp3, lncRNA:CR45670, CG16986, RluA-1, l(3)04053, CG14434, lncRNA:CR43765, CG8520, CG42258, Mitofilin, Zmynd8, CG9641, vig2, Atg12, MED27, lncRNA:CR44999, CG5611, CG2818, sqd, kcc, sncRNA:649, Ir60b, Gdi, mio,
Vti1a, lectin-24Db, tRNA:Arg-ACG-1-7, Golgin97, CG3065, Myc, vsg, Stip1, tRNA:Arg-ACG-1-10, wdn, Glut4EF, lncRNA:CR32582, barc, Mical, CG17249, CG5938, CG4297, Stoml2, GLaz, CG12608, CR44003, Plap, asRNA:CR43463, CG10948, eEF1beta,
LanB2, zfh2, knon, lncRNA:CR44763, Mtl, CG13177, morgue, Pp4-19C, Cftr, hng1, CG42568, CG6153, Sara, Gnptab, knrl, CG34288, Hexim, PolD3, Alg9, CG5355, fzy, tRNA:Ser-TGA-1-1, Arpc1, CG34203, CG17636,
aPKC, Ufl1, Saysd1, CG11398, CG18661, CG10366, Nubp2, lncRNA:CR44078, Ge-1, tRNA:Arg-ACG-1-6, scaRNA:MeU5-G38, RpL10Ab, CCT2, PGS1, Kr, Elys, Agpat2, Gem3, CG31220, CG5953, RpS19a, COX7CL, CG5004, Ctr9, dpy,
Orcokinin, phtf, Tom7, RpL18, TM9SF2, CG9008, TBC1D23, Abp1, CG9154, FBgn0260441, spag, mus304, Membrin, Su(Tpl), Sqor, PolH, CG13430, Adck1, RnrS, Dap160, Acer, CG5731, CG32161, mdlc, ReepA,
prg, rictor, uno, CG44774, Dlip1, snoRNA:Me28S-C3227a, lncRNA:CR45478, eIF3h, bves, Arl1, cpa, dmrt93B, pre-mod(mdg4)-AD, Ranbp21, pps, snoRNA:Psi18S-640a, Con, Mtpalpha, CG14711, THADA, AP-1sigma, snoRNA:Me28S-C3227b, TfIIB, gem, insc,
Graf, CG4882, Tim10, FucT6, lncRNA:CR44489, dj-1beta, CtsL1, AMPdeam, g, nes, CG7420, daed, CG12814, CG8578, lncRNA:CR45169, CG42564, CG10343, CG8478, asRNA:CR45264, CG10431, tRNA:Ile-AAT-1-5, pre-mod(mdg4)-AE, CdGAPr, gammaSnap1, FBgn0033465,
Nopp140, CG6683, CG31109, Cypl, CG6144, CG42495, CG11267, CG34367, LRR, CG6686, CG11413, Taldo, Nup43, TTLL4B, mir-4911, Xxylt, CG5543, Dlc90F, Nufip, PI31, CG34308, cin, Mettl3, CG9067, CG15877,
stan, mahj, CG5274, Ssb-c31a, CG8389, CycG, Prosbeta2, CG4995, CG11699, CG6923, ball, ATPsynbeta, CG15118, CG17002, Prosalpha5, Fim, Ada2b, ScsbetaA, ebo, Plzf, RapGAP1, snoRNA:Psi18S-1086, pit, mir-4974, lncRNA:CR45472,
sei, DnaJ-60, dbr, CCHa1-R, Chc, PIG-T, COX4, CG7963, mir-2496, sut1, PrBP, CG4390, ntc, ATPsynE, CycC, Mtp, pix, sip1, CrebB, CG11180, FoxK, scaRNA:PsiU6-40, CG34133, Rab40, CG10802,
Ugt35D1, CG2017, tinc, Wdr37, CG2162, homer, CG1632, slv, pre-mod(mdg4)-V, l(2)k09022, Gk1, CG9799, RnrL, bip1, Srp68, CG1943, Regnase-1, Tsp39D, tRNA:Ser-AGA-2-4, Ist1, CHES-1-like, Plp, Nep7, pea, Idh3b,
crok, luna, CG15073, sowah, SsRbeta, TfIIEalpha, fmt, CG12895, AsnRS-m, Tina-1, Hr78, Mccc2, CG5439, CG32436, MED31, dysf, Sf3a2, Pex13, tRNA:Lys-CTT-1-5, dmpd, Dcr-2, FBgn0037636, SC35, CG10137, CG6180,
CG10561, Sbf, asRNA:CR43466, CG17078, l(3)psg2, CG34250, tweek, htt, CG4942, Socs16D, PIG-N, sgg, CIAPIN1, CG5445, CG8388, Caf1-55, CG7639, CG32263, Tomosyn, CG4984, CG33298, CG9578, Ack-like, Uch-L5, Mettl4,
His3.3B, AspRS-m, Marc, Gnf1, Sema1b, snoRNA:Me28S-G3081a, MagR, l(2)SH0834, Mad1, asRNA:CR43470, CG7376, CG18428, CG7102, shg, CG15160, CG31156, r, CG10194, Hmt-1, sicily, spn-E, CG7879, Ror, Pex1, tRNA:iMet-CAT-1-5,
spir, Tlk, CG11961, Pgam5, Nnf1a, Idh, Nup58, lncRNA:CR32218, fbp, fra, ihog, RpL24-like, FBgn0266421, CG11980, snoRNA:Me28S-C2645a, Pex11c, Kdm3, shi, conv, Tbc1d8-9, Dip-C, Pfdn6, Cyp6a22, Hsp110, CG32264,
CG8176, DCP2, CG4360, Clbn, CG8202, CG3021, mRpL11, FBgn0028974, Gapdh2, Sfmbt, hay, alpha-Catr, Prx4, mir-4978, f-cup, CG9698, rod, ana3, CG43322, Mettl5, Hil, CG12379, CG10731, CG8401, IM18,
Snup, CG43367, Mocs2B, tRNA:Ile-AAT-1-6, Ankle2, CG8399, GPHR, fy, Lrrk, CG4935, MED25, CG12391, lncRNA:CR44784, Kaz, hts, Vha13, GC1, FBgn0263131, DNAlig1, CG15484, CG14860, Mov10, Sting, CG5823, asRNA:CR46107,
Fib, casp, CG30344, CG17019, Pif1A, CG42374, CG33453, CG42535, alpha-Est10, CG8089, CG14990, mei-S332, rb, jing, Mulk, Aduk, CG42496, fliI, CG14971, snoRNA:Me18S-A469, CG5116, Ho, snRNA:U5:63BC, Wdr82, Ars2,
RhoGAP92B, CG10973, Cap-H2, lncRNA:CR44092, bcn92, lncRNA:CR46229, IleRS, nkd, CG8323, CaBP1, Klc, Argl, CG14352, tRNA:Arg-ACG-1-4, velo, nwk, CG5880, Pur-alpha, pre-mod(mdg4)-C, kis, CG14104, Neos, Sema2a, Fcp1, Wbp2,
mRpL39, iPLA2-VIA, CG8892, Pof, RhoBTB, Shawn, bsk, Prx3, CG4238, Lam, CG10435, Hel25E, Lamtor2, lncRNA:CR45640, CDase, Fili, CG3792, CG12134, CG16953, CG7985, sncRNA:641, porin, CG4230, RabGGTb, CG33099,
ox, CG16700, lncRNA:CR43958, Gcn2, tRNA:Ala-CGC-1-3, Dgp-1, Set8, p, noi, CG13295, CG7182, ADD1, stil, hob, lncRNA:CR44316, noc, PAN3, Tnks, spen, Uev1A, tw, bab2, Pif1B, CG13373, Ufc1,
CG10341, Ssrp, Prp8, Prosalpha4, elm, MTA1-like, CG4806, Gyc76C, Dgkepsilon, PDCD-5, snoRNA:U29:54Eb, lncRNA:CR44714, Sbat, CG9705, Pbp95, frj, Trs20, DNaseII, HtrA2, CG4338, CG4789, Panx, pre-mod(mdg4)-T, CG15404, CG15386,
Slh, CG33170, T48, CtsL4, Syx6, asRNA:CR44850, CG15743, CG34150, CG31517, Nt5a, FBgn0028993, Stt3A, CG8032, VhaAC45, CG14207, CG13001, Apt1, Fign, Sap-r, snoRNA:Psi18S-1295, CG18259, CG34231, mip120, mRpL3, CG4612,
POSH, CG5276, mTor, aub, Esyt2, lncRNA:CR45941
